Disease: amyotrophic lateral sclerosis type 21
Species: Xenopus tropicalis
Database: Alliance of Genome Resources disease annotations
Description: An amyotrophic lateral sclerosis that has material basis in mutation in the MATR3 gene on chromosome 5.
Identifier: DOID:0060212
Synonyms: ALS21; AMYOTROPHIC LATERAL SCLEROSIS 21; amyotropic lateral sclerosis 21; distal myopathy 2; distal myopathy with vocal cord and pharyngeal signs; Distal Myopathy with Vocal Cord Weakness
Parent terms: is a distal myopathy; is a amyotrophic lateral sclerosis; is a laryngeal disease; is a Pharyngeal Diseases
Evidence codes: IEA electronic annotation

Associated genes (1):
- matr3 (matrin 3): implicated via orthology, IEA based on MATR3 (Hsa), Matr3 (Mmu)
